# chromophobe renal cell carcinoma

Organism: Rattus norvegicus
Source: Alliance of Genome Resources disease annotations
Evidence codes: IEA electronic annotation

A renal cell carcinoma that has material basis in chromophobe cell that appear pale when viewed under microscope, but that are larger and display different features than clear cells.

Associated genes (1):
- Hnf1a (HNF1 homeobox A): marker via orthology, IEA based on HNF1A (Hsa)

Identifier: DOID:4471
Synonyms: chromophobe adenocarcinoma; chromophobe carcinoma of kidney; kidney chromophobe; renal cell carcinoma, chromophobe cell
Parent terms: is a renal cell carcinoma
